Echovirus E11 3D
Homo sapiens, Enrichr library Virus-Host PPI P-HIPSTer 2020

Set type: human proteins that interact, or are predicted to interact, with a virus or viral protein
Resource: http://phipster.org/

Genes (49):
- ACBD7 (acyl-CoA binding domain containing 7)
- APP (amyloid beta precursor protein)
- ATM (ATM serine/threonine kinase)
- BAG3 (BAG cochaperone 3)
- BRCA1 (BRCA1 DNA repair associated)
- CAND1 (cullin associated and neddylation dissociated 1)
- CD55 (CD55 molecule (Cromer blood group))
- CD8A (CD8 subunit alpha)
- CDK2 (cyclin dependent kinase 2)
- CTNNB1 (catenin beta 1)
- CUL1 (cullin 1)
- CUL3 (cullin 3)
- CXADR (CXADR cell adhesion molecule)
- EGFR (epidermal growth factor receptor)
- ELAVL1 (ELAV like RNA binding protein 1)
- ESR1 (estrogen receptor 1)
- GRB2 (growth factor receptor bound protein 2)
- H2AC1 (H2A clustered histone 1)
- H2AC11 (H2A clustered histone 11)
- H2AC12 (H2A clustered histone 12)
- H2AC14 (H2A clustered histone 14)
- H2AC18 (H2A clustered histone 18)
- H2AC20 (H2A clustered histone 20)
- H2AC25 (H2A clustered histone 25)
- H2AC4 (H2A clustered histone 4)
- H2AC6 (H2A clustered histone 6)
- H2AC7 (H2A clustered histone 7)
- H2AJ (H2A.J histone)
- H2AX (H2A.X variant histone)
- H4C1 (H4 clustered histone 1)
- HSPA4 (heat shock protein family A (Hsp70) member 4)
- ING2 (inhibitor of growth family member 2)
- MSN (moesin)
- NPM1 (nucleophosmin 1)
- RAD23B (RAD23 nucleotide excision repair protein B)
- SFN (stratifin)
- SMARCA5 (SNF2 related chromatin remodeling ATPase 5)
- STAT3 (signal transducer and activator of transcription 3)
- TAP2 (transporter 2, ATP binding cassette subfamily B member)
- TERF2 (telomeric repeat binding factor 2)
- TP53 (tumor protein p53)
- TRIB3 (tribbles pseudokinase 3)
- UBC (ubiquitin C)
- YWHAB (tyrosine 3-monooxygenase/tryptophan 5-monooxygenase activation protein beta)
- YWHAE (tyrosine 3-monooxygenase/tryptophan 5-monooxygenase activation protein epsilon)
- YWHAG (tyrosine 3-monooxygenase/tryptophan 5-monooxygenase activation protein gamma)
- YWHAH (tyrosine 3-monooxygenase/tryptophan 5-monooxygenase activation protein eta)
- YWHAQ (tyrosine 3-monooxygenase/tryptophan 5-monooxygenase activation protein theta)
- YWHAZ (tyrosine 3-monooxygenase/tryptophan 5-monooxygenase activation protein zeta)
